NADP+ catabolic process
Mus musculus, Gene Ontology annotations

The chemical reactions and pathways resulting in the breakdown of nicotinamide adenine dinucleotide phosphate (NADP+), a coenzyme that interconverts with its reduced form, NADPH, in many redox and biosynthetic reactions.

Identifier: GO:0006742
Synonyms: NADP (oxidized) catabolic process; NADP (oxidized) catabolism; NADP (reduced) catabolic process; NADP (reduced) catabolism; NADP breakdown; NADP catabolic process
Parent terms: is a purine nucleotide catabolic process; is a NADP+ metabolic process; is a pyridine nucleotide catabolic process
Aspect: biological process
Evidence codes: IBA biological aspect of ancestor; IEA electronic annotation; ISO sequence orthology

Genes annotated directly (4):
- Ncf1 (neutrophil cytosolic factor 1): acts upstream of or within, ISO PMID:10647999
- Ncf2 (neutrophil cytosolic factor 2): acts upstream of or within, ISO PMID:10647999
- Nudt12 (nudix hydrolase 12): acts upstream of or within, ISO PMID:12790796 | involved in, IBA; IEA; ISO
- Nudt17 (nudix hydrolase 17): involved in, IBA
